# TG(20:1(11Z)/18:2(9Z,12Z)/20:3n6)

Organism: Homo sapiens
Source: Harmonizome dataset HMDB Metabolites of Enzymes
Set type: metabolite
Association: protein-metabolite associations by manual literature curation
Measurement: association by literature curation

Genes (34):
- APOA1 (apolipoprotein A1)
- APOA4 (apolipoprotein A4)
- APOA5 (apolipoprotein A5)
- APOB (apolipoprotein B)
- APOC3 (apolipoprotein C3)
- APOE (apolipoprotein E)
- CD36 (CD36 molecule (CD36 blood group))
- CEL (carboxyl ester lipase)
- CES1 (carboxylesterase 1)
- CETP (cholesteryl ester transfer protein)
- CPT1A (carnitine palmitoyltransferase 1A)
- CPT1B (carnitine palmitoyltransferase 1B)
- CPT2 (carnitine palmitoyltransferase 2)
- DGAT1 (diacylglycerol O-acyltransferase 1)
- DGAT2 (diacylglycerol O-acyltransferase 2)
- LIPA (lipase A, lysosomal acid type)
- LIPC (lipase C, hepatic type)
- LIPE (lipase E, hormone sensitive type)
- LIPF (lipase F, gastric type)
- LIPG (lipase G, endothelial type)
- LPL (lipoprotein lipase)
- MGLL (monoglyceride lipase)
- MOGAT1 (monoacylglycerol O-acyltransferase 1)
- MOGAT2 (monoacylglycerol O-acyltransferase 2)
- MOGAT3 (monoacylglycerol O-acyltransferase 3)
- MTTP (microsomal triglyceride transfer protein)
- P4HB (prolyl 4-hydroxylase subunit beta)
- PLB1 (phospholipase B1)
- PNLIP (pancreatic lipase)
- PNLIPRP1 (pancreatic lipase related protein 1)
- PNLIPRP2 (pancreatic lipase related protein 2 (gene/pseudogene))
- PNPLA3 (patatin like domain 3, 1-acylglycerol-3-phosphate O-acyltransferase)
- PNPLA4 (patatin like domain 4, phospholipase and triacylglycerol lipase)
- SLC27A1 (solute carrier family 27 member 1)

Link: http://www.hmdb.ca/metabolites/HMDB50592
